sodium-dependent self proteolysis
Rattus norvegicus, Gene Ontology annotations

The sodium-dependent hydrolysis of proteins into smaller polypeptides and/or amino acids by cleavage of their own peptide bonds.

Identifier: GO:1990091
Parent terms: is a self proteolysis
Aspect: biological process
Evidence codes: IDA direct assay

Genes annotated directly (1):
- Capn3 (calpain 3): involved in, IDA PMID:20460380
